Organism: Xenopus laevis
Source: Gene Ontology annotations
Aspect: cellular component
Evidence codes: ISS sequence or structural similarity

Genes annotated directly (1):
- elovl5.S (ELOVL fatty acid elongase 5 S homeolog): located in, ISS

Further genes annotated to more specific terms (154):
abhd17a.L abhd17a.S abhd17b.L abhd17b.S abhd17c.L abhd17c.S abitram.S abr.L abr.S adcy8.L adcy8.S alcam.L alcam.S amigo1.S arhgap44.L arhgap44.S asic1.L asic1.S atp6ap2.L atp6ap2.S azin2.S bace1.L bace1.S bcr.S cacna1c.S
calb2.L calb2.S casc3.L casc3.S cdk5.L clstn2.S cttn.L cttn.S cttnbp2.L cyp46a1.2.L cyp46a1.3.L cyp46a1.L dagla.L dagla.S dbn1.L dbn1.S dbnl.L dbnl.S dhx36.L dhx36.S dner.L dner.S elavl4.L elovl5.L ephb1.L
ephb1.S ephb3.L ephb3.S farp1.S fgf13.L fmr1.L fmr1.S gabbr1.L gabbr1.S gabra2.L gabra2.S glrb.L glrb.S gopc.L gopc.S gper1.L gper1.S gphn.L gphn.S gpm6a.L gpm6a.S grm5.S hdac6.L homer1.L homer1.S
htr2a.L htr2a.S kcnb1.S kcnb2.S kcnd3.L kcnk1.L kcnk1.S kcnk6.L kcnk6.S kcnk7.L lamp5.S LOC108705066 lrfn3.L lrfn3.S lrit3.L lrp2.L mapk8ip3.L mark1.L mark1.S mark2.L mark2.S mark3.L mark3.S mark4.L mark4.S
mpdz.L myo1d.L myo1d.S n4bp3.L n4bp3.S ncdn.S neurl1.L neurl1.S ngdn.L nos1.L nr1d1.L nsg1.L nsg1.S ophn1.L oprm1.L oprm1.S palm.L palm.S palmd.L palmd.S pcdh8.2.L pcdh8.2.S pcdh8.L pcdh8.S pcdh8l.S
pdlim4.L pdlim4.S pi4k2a.L prkcg.L prkcg.S pten.L pten.S rgs8.S rph3a.S samd4a.L samd4a.S samd4b.L samd4b.S sgce.S shank2.S shank3.L shank3.S shisa9.L shisa9.S strn.S syndig1.L syndig1.S tenm2.L trim9.L trim9.S
trpv1.S ubxn2a.L uri1.L uri1.S

GO term: dendritic tree
The entire complement of dendrites for a neuron, consisting of each primary dendrite and all its branches.
Identifier: GO:0097447
Parent terms: is a neuron projection; part of somatodendritic compartment
Child terms with annotated genes: dendrite (155)
